Structure: palatoquadrate arch
Species: Danio rerio
Database: Alliance of Genome Resources curated wild-type expression
Description: The dorsal portion of the first pharyngeal arch, comprising the upper jaw.
Identifier: ZFA:0001272
Synonyms: dorsal mandibular arch; dorsal visceral arch 1; upper jaw; upper pharyngeal jaw
Parent terms: is a anatomical entity; is a anatomical cluster; part of suspensorium; part of oral region; part of mandibular arch skeleton
Child terms with annotated genes: maxilla (33); premaxilla (3); quadrate (2); ectopterygoid (2); entopterygoid (10); palatoquadrate cartilage (53)
Aspect: zebrafish anatomy

Genes expressed here (25):
- rpe65b (retinoid isomerohydrolase RPE65 b): (Larval:Protruding-mouth, RNA in situ) PMID:17868371
- fgfrl1a (fibroblast growth factor receptor like 1a): (Hatching:Long-pec, RNA in situ) PMID:17011755
- rltgr (RAMP-like triterpene glycoside receptor): (Adult, RT-PCR) PMID:29044184
- ptch2 (patched 2): (Larval:Day 6, RNA in situ) PMID:16292774
- lgr4 (leucine rich repeat containing G protein-coupled receptor 4): (Larval:Protruding-mouth, RNA in situ) PMID:21570488
- gsc (goosecoid): (Pharyngula:High-pec, RNA in situ) PMID:17166927
- sox9b (SRY-box transcription factor 9b): (Larval:Protruding-mouth, RNA in situ) PMID:26030420
- bglap (bone gamma-carboxyglutamate protein): (Larval:Days 7-13, immunohistochemistry) PMID:16458082
- runx2b (RUNX family transcription factor 2b): (Hatching:Long-pec, RNA in situ) PMID:15894389; (Hatching:Long-pec, RNA in situ) PMID:17011755; 1 more
- arnt2 (aryl hydrocarbon receptor nuclear translocator 2): (Larval:Protruding-mouth, RNA in situ) PMID:12151636
- pitx2 (paired-like homeodomain 2): (Hatching:Long-pec, RNA in situ)
- ahr2 (aryl hydrocarbon receptor 2): (Larval:Protruding-mouth, RNA in situ) PMID:12151636; (Larval:Day 4, RNA in situ) PMID:12151636
- sparc (secreted protein, acidic, cysteine-rich (osteonectin)): (Larval:Protruding-mouth, RNA in situ) PMID:18430553
- runx2a (RUNX family transcription factor 2a): (Hatching:Long-pec, RNA in situ) PMID:15894389; (Larval:Protruding-mouth, RNA in situ) PMID:15894389
- etv5b (ETS variant transcription factor 5b): (Hatching:Long-pec, RNA in situ) PMID:17011755
- rspo3 (R-spondin 3): (Hatching:Long-pec, RNA in situ) PMID:24918770
- sox9a (SRY-box transcription factor 9a): (Larval:Protruding-mouth, RNA in situ) PMID:26030420; (Hatching:Pec-fin, RNA in situ) PMID:17011755; 3 more
- fgf8a (fibroblast growth factor 8a): (Adult, RNA in situ) PMID:17448458
- mgp (matrix Gla protein): (Larval:Days 7-13, RNA in situ) PMID:16458082
- nkx3-2 (NK3 homeobox 2): (Hatching:Long-pec, RNA in situ) PMID:17166927
- plxnb2a.1 (plexin b2a, tandem duplicate 1): (Larval:Protruding-mouth, RNA in situ) PMID:20737504
- col10a1a (collagen, type X, alpha 1a): (Larval:Day 4, RNA in situ) PMID:16292774
- ihha (Indian hedgehog signaling molecule a): (Larval:Day 6, RNA in situ) PMID:16292774
- dlx2a (distal-less homeobox 2a): (Hatching:Long-pec, RNA in situ) PMID:17011755
- grna.2 (granulin a, tandem duplicate 2): (Larval:Day 5, RNA in situ) PMID:16277664

Further genes annotated to more specific terms (69):
acana, barx1, bmp2b, bmp4, bmper, cnmd, col11a1a, col11a2, col1a1a, col1a2, col2a1a, cyp26a1, dact1, dchs2, dcn, dlx1a, dlx2b, dlx3b, dlx4a, dlx4b, dlx5a, dlx6a, fam20b, fat3a, fgf10a,
fgf20a, fgfr2, fgfr3, fjx1, frk, gata3, gnav1, hdac4, hspb1, lhx6a, matn1, matn4, mb, msx1a, nectin1a, nectin1b, nfybb, nr2f1a, nr2f1b, nr2f2, nr2f5, osr1, panx3, pax9, polr1c,
ptch1, ptgdsb.1, sec24d, sesn1, shox, sost, sp7, spp1, tbx22, tcf7, tgfb2, tgfb3, tgfbi, tnmd, ucmab, uxs1, vdra, wnt5b, xylt1
